Organism: Homo sapiens
Source: miEAA, miRTarBase mature

microRNAs (95):
- hsa-miR-485-5p
- hsa-miR-302c-5p
- hsa-miR-34a-5p
- hsa-miR-4447
- hsa-miR-6804-5p
- hsa-miR-2276-3p
- hsa-miR-455-3p
- hsa-miR-6803-5p
- hsa-miR-3927-3p
- hsa-miR-6778-3p
- hsa-miR-490-3p
- hsa-miR-149-3p
- hsa-miR-2467-5p
- hsa-miR-3689c
- hsa-miR-373-5p
- hsa-miR-6516-5p
- hsa-miR-7851-3p
- hsa-miR-5001-3p
- hsa-miR-7853-5p
- hsa-miR-6751-5p
- hsa-miR-5587-3p
- hsa-miR-6722-5p
- hsa-miR-1272
- hsa-miR-6796-3p
- hsa-miR-371b-5p
- hsa-miR-548o-3p
- hsa-miR-3194-3p
- hsa-miR-376c-3p
- hsa-miR-5582-3p
- hsa-miR-92a-2-5p
- hsa-miR-6736-3p
- hsa-miR-3119
- hsa-miR-6807-5p
- hsa-miR-6890-3p
- hsa-miR-6779-5p
- hsa-miR-196b-5p
- hsa-miR-6499-3p
- hsa-miR-3192-5p
- hsa-miR-6791-3p
- hsa-miR-105-5p
- hsa-miR-4728-5p
- hsa-miR-6829-3p
- hsa-miR-6501-5p
- hsa-miR-145-5p
- hsa-miR-498-5p
- hsa-miR-4707-5p
- hsa-miR-6763-3p
- hsa-miR-3975
- hsa-miR-5693
- hsa-miR-6883-5p
- hsa-miR-216a-5p
- hsa-miR-6780a-5p
- hsa-miR-6831-5p
- hsa-miR-6836-3p
- hsa-miR-7107-5p
- hsa-miR-3689d
- hsa-miR-4284
- hsa-miR-196a-5p
- hsa-miR-6799-5p
- hsa-miR-371a-5p
- hsa-miR-4478
- hsa-miR-891b
- hsa-miR-4537
- hsa-miR-6134
- hsa-miR-744-3p
- hsa-miR-1234-3p
- hsa-miR-30b-3p
- hsa-miR-4772-3p
- hsa-miR-6752-5p
- hsa-miR-3613-3p
- hsa-miR-6835-5p
- hsa-miR-6785-5p
- hsa-miR-7110-5p
- hsa-miR-6787-3p
- hsa-miR-1273h-5p
- hsa-miR-372-5p
- hsa-miR-671-3p
- hsa-miR-6884-5p
- hsa-miR-6851-5p
- hsa-miR-3689b-3p
- hsa-miR-1323
- hsa-miR-367-5p
- hsa-miR-7106-5p
- hsa-miR-7160-5p
- hsa-miR-3188
- hsa-miR-1304-3p
- hsa-miR-3929
- hsa-miR-6842-5p
- hsa-miR-4472
- hsa-miR-4423-5p
- hsa-miR-3689a-3p
- hsa-miR-1267
- hsa-miR-616-5p
- hsa-let-7b-5p
- hsa-miR-552-5p

microRNA set: DFFA
